Organism: Bos taurus
Source: Gene Ontology annotations
Aspect: biological process
Evidence codes: IBA biological aspect of ancestor; IEA electronic annotation; ISS sequence or structural similarity

Genes annotated directly (6):
- APLN (apelin): involved in, IEA
- CREB3L1 (cAMP responsive element binding protein 3 like 1): involved in, IEA
- GPC1 (glypican 1): involved in, ISS; IBA
- SULF1 (sulfatase 1): involved in, ISS; IBA; IEA
- SULF2 (sulfatase 2): involved in, IBA; IEA
- THBS1 (thrombospondin 1): involved in, IEA

Genes annotated directly: involved in, IBA (6):
SHISA2, SPRED1, SPRED3, SPRY1, SPRY2, SPRY4

GO term: negative regulation of fibroblast growth factor receptor signaling pathway
Any process that stops, prevents, or reduces the frequency, rate or extent of fibroblast growth factor receptor signaling pathway activity.
Identifier: GO:0040037
Synonyms: down regulation of fibroblast growth factor receptor signaling pathway; down-regulation of fibroblast growth factor receptor signaling pathway; downregulation of fibroblast growth factor receptor signaling pathway; negative regulation of FGF receptor signaling pathway; negative regulation of FGF receptor signalling pathway; negative regulation of FGFR signaling pathway
Parent terms: is a negative regulation of signal transduction; is a regulation of fibroblast growth factor receptor signaling pathway; is a negative regulation of cellular response to growth factor stimulus
Regulates: negatively regulates fibroblast growth factor receptor signaling pathway
